Organism: Homo sapiens
Source: Harmonizome dataset GAD Gene-Disease Associations
Set type: disease
Association: gene-disease associations curated from genetic association studies
Measurement: genetic association by data aggregation from genome-wide association and other genetic association studies

Genes (9):
- AHSG (alpha 2-HS glycoprotein)
- CRP (C-reactive protein)
- IL1B (interleukin 1 beta)
- IL6 (interleukin 6)
- MMP9 (matrix metallopeptidase 9)
- MPO (myeloperoxidase)
- MTHFR (methylenetetrahydrofolate reductase)
- NOS3 (nitric oxide synthase 3)
- SERPINE1 (serpin family E member 1)

Gene list: renal graft function
disease cluster belonging to disease group renal (Genetic Association Database)
